Organism: Homo sapiens
Source: Enrichr library Rummagene transcription factors
Set type: gene sets mined from supplementary tables of open-access papers
Resource: https://rummagene.com/

Genes (16):
- HNF4A (hepatocyte nuclear factor 4 alpha)
- VSX2 (visual system homeobox 2)
- TCF3 (transcription factor 3)
- BRCA1 (BRCA1 DNA repair associated)
- ZNF354C (zinc finger protein 354C)
- MAFB (MAF bZIP transcription factor B)
- NKX3-1 (NK3 homeobox 1)
- PPARG (peroxisome proliferator activated receptor gamma)
- NR4A2 (nuclear receptor subfamily 4 group A member 2)
- SRF (serum response factor)
- SOX4 (SRY-box transcription factor 4)
- PKNOX2 (PBX/knotted 1 homeobox 2)
- POU1F1 (POU class 1 homeobox 1)
- PDX1 (pancreatic and duodenal homeobox 1)
- SPI1 (Spi-1 proto-oncogene)
- IRF8 (interferon regulatory factor 8)

Gene set: PMC9928866-Table1.DOCX-11-MSX1 7 MSX1
Study: PMC9928866
